microRNA set: phospholipid scramblase activity (GO:0017128)
Species: Homo sapiens
Database: miEAA, GO Annotations indirect mature

microRNAs (324):
hsa-miR-665, hsa-miR-450a-1-3p, hsa-miR-146b-5p, hsa-miR-6847-3p, hsa-miR-29a-3p, hsa-miR-548o-5p, hsa-miR-6771-3p, hsa-miR-26b-5p, hsa-miR-192-5p, hsa-miR-7855-5p, hsa-miR-548aq-5p, hsa-miR-6833-3p, hsa-miR-500b-3p, hsa-miR-548ad-5p, hsa-miR-4745-5p, hsa-miR-8063, hsa-miR-6769b-3p, hsa-miR-1207-3p, hsa-miR-1238-5p, hsa-miR-3974, hsa-miR-559, hsa-miR-6788-5p, hsa-miR-7158-3p, hsa-miR-6821-3p, hsa-miR-203a-3p,
hsa-miR-3913-5p, hsa-miR-335-5p, hsa-miR-181a-3p, hsa-miR-548ak, hsa-miR-4768-5p, hsa-miR-1270, hsa-miR-548ae-5p, hsa-miR-548au-5p, hsa-miR-10a-5p, hsa-miR-4710, hsa-miR-30c-2-3p, hsa-miR-514a-3p, hsa-miR-6720-5p, hsa-miR-4762-5p, hsa-miR-6753-3p, hsa-miR-3661, hsa-miR-5003-3p, hsa-miR-4648, hsa-miR-26a-1-3p, hsa-miR-631, hsa-miR-4784, hsa-miR-22-3p, hsa-miR-1305, hsa-let-7d-5p, hsa-miR-3945,
hsa-miR-4500, hsa-miR-1-3p, hsa-miR-1224-5p, hsa-miR-4433a-5p, hsa-miR-4680-5p, hsa-miR-26a-2-3p, hsa-miR-4458, hsa-miR-3621, hsa-miR-4717-5p, hsa-miR-6873-3p, hsa-miR-4482-3p, hsa-miR-3688-3p, hsa-miR-6883-5p, hsa-miR-455-3p, hsa-miR-4433b-5p, hsa-miR-423-5p, hsa-miR-6501-5p, hsa-miR-4726-5p, hsa-miR-378a-5p, hsa-miR-6858-5p, hsa-miR-4649-5p, hsa-miR-16-5p, hsa-miR-615-3p, hsa-miR-1267, hsa-miR-4728-5p,
hsa-miR-5588-3p, hsa-miR-4293, hsa-miR-520f-5p, hsa-miR-6880-5p, hsa-miR-30b-3p, hsa-miR-99a-5p, hsa-miR-4709-5p, hsa-miR-4274, hsa-miR-767-3p, hsa-miR-6865-3p, hsa-miR-212-3p, hsa-miR-6744-3p, hsa-miR-608, hsa-miR-548ab, hsa-miR-1302, hsa-miR-548av-5p, hsa-miR-103a-3p, hsa-miR-30b-5p, hsa-miR-30d-5p, hsa-miR-4651, hsa-miR-7978, hsa-miR-367-5p, hsa-miR-578, hsa-miR-6820-3p, hsa-miR-6756-5p,
hsa-miR-4421, hsa-miR-4659a-5p, hsa-miR-5701, hsa-miR-6840-3p, hsa-miR-6792-5p, hsa-miR-555, hsa-miR-548ap-5p, hsa-miR-129-5p, hsa-miR-4723-3p, hsa-miR-3184-5p, hsa-miR-421, hsa-miR-3689a-3p, hsa-miR-149-3p, hsa-miR-7112-5p, hsa-miR-6881-3p, hsa-miR-3622b-3p, hsa-miR-4757-5p, hsa-miR-15a-3p, hsa-miR-4761-5p, hsa-miR-627-3p, hsa-let-7c-5p, hsa-miR-98-5p, hsa-miR-1294, hsa-miR-28-5p, hsa-miR-6895-3p,
hsa-miR-4253, hsa-miR-142-3p, hsa-miR-3689b-3p, hsa-miR-6736-5p, hsa-miR-5704, hsa-miR-4734, hsa-miR-3915, hsa-miR-4640-5p, hsa-miR-513b-3p, hsa-miR-6512-3p, hsa-let-7e-5p, hsa-miR-431-5p, hsa-miR-548j-5p, hsa-miR-4795-5p, hsa-miR-6516-5p, hsa-miR-548h-5p, hsa-miR-6799-5p, hsa-miR-548ar-5p, hsa-miR-5186, hsa-miR-5194, hsa-miR-548ay-5p, hsa-miR-4755-3p, hsa-miR-124-3p, hsa-miR-3908, hsa-miR-3934-5p,
hsa-miR-7110-3p, hsa-miR-7106-5p, hsa-miR-549a-3p, hsa-miR-526b-5p, hsa-miR-132-3p, hsa-miR-708-5p, hsa-miR-6780a-5p, hsa-miR-4635, hsa-let-7g-5p, hsa-miR-4506, hsa-miR-4768-3p, hsa-miR-593-3p, hsa-miR-6766-5p, hsa-miR-4423-5p, hsa-miR-4690-3p, hsa-miR-3174, hsa-miR-6729-5p, hsa-miR-149-5p, hsa-miR-744-3p, hsa-miR-195-5p, hsa-miR-6849-3p, hsa-miR-6845-3p, hsa-miR-3139, hsa-miR-6835-5p, hsa-miR-7159-3p,
hsa-miR-7111-3p, hsa-miR-548l, hsa-miR-3620-3p, hsa-miR-548a-5p, hsa-miR-203b-3p, hsa-miR-6731-3p, hsa-miR-4298, hsa-miR-6879-3p, hsa-miR-7160-3p, hsa-miR-3925-3p, hsa-miR-4701-3p, hsa-let-7a-5p, hsa-miR-218-5p, hsa-miR-6134, hsa-miR-514b-3p, hsa-miR-764, hsa-miR-3689d, hsa-miR-3121-3p, hsa-miR-620, hsa-miR-548an, hsa-miR-5093, hsa-miR-548c-5p, hsa-miR-892c-5p, hsa-miR-15a-5p, hsa-miR-4694-3p,
hsa-miR-548y, hsa-miR-138-2-3p, hsa-miR-622, hsa-miR-6782-5p, hsa-miR-3190-3p, hsa-miR-3940-3p, hsa-miR-6856-3p, hsa-miR-3122, hsa-miR-4272, hsa-miR-425-5p, hsa-miR-1248, hsa-miR-628-5p, hsa-miR-3910, hsa-miR-6878-3p, hsa-miR-6780a-3p, hsa-miR-1262, hsa-miR-887-5p, hsa-miR-6081, hsa-miR-30e-5p, hsa-miR-30c-1-3p, hsa-miR-3150b-3p, hsa-miR-6818-3p, hsa-miR-6862-5p, hsa-miR-130b-5p, hsa-miR-3934-3p,
hsa-miR-370-5p, hsa-miR-506-5p, hsa-miR-6500-5p, hsa-miR-122b-5p, hsa-miR-6867-5p, hsa-miR-505-3p, hsa-miR-196a-5p, hsa-miR-182-5p, hsa-miR-6817-3p, hsa-miR-4721, hsa-miR-210-3p, hsa-miR-1178-3p, hsa-miR-497-5p, hsa-miR-4633-3p, hsa-miR-1226-5p, hsa-miR-6738-5p, hsa-miR-202-3p, hsa-miR-6834-5p, hsa-miR-6785-5p, hsa-miR-548am-5p, hsa-miR-548w, hsa-miR-6790-3p, hsa-miR-4689, hsa-miR-6734-5p, hsa-miR-495-5p,
hsa-miR-15b-5p, hsa-miR-4776-3p, hsa-miR-33a-3p, hsa-miR-7-5p, hsa-miR-382-5p, hsa-miR-4683, hsa-miR-640, hsa-miR-7153-5p, hsa-miR-6513-5p, hsa-miR-4659b-5p, hsa-miR-5589-5p, hsa-miR-6874-5p, hsa-miR-548i, hsa-miR-1324, hsa-miR-5590-5p, hsa-miR-4694-5p, hsa-miR-4698, hsa-miR-1273h-5p, hsa-miR-30a-5p, hsa-miR-7159-5p, hsa-miR-4753-3p, hsa-miR-6499-3p, hsa-let-7f-5p, hsa-miR-574-5p, hsa-miR-5685,
hsa-miR-6888-5p, hsa-miR-6809-3p, hsa-miR-3689c, hsa-miR-4326, hsa-miR-7977, hsa-miR-424-5p, hsa-miR-548k, hsa-miR-3164, hsa-miR-6776-5p, hsa-miR-548bb-5p, hsa-miR-146a-5p, hsa-miR-4282, hsa-miR-125a-3p, hsa-miR-1304-5p, hsa-miR-3161, hsa-miR-6508-3p, hsa-miR-7107-3p, hsa-miR-6895-5p, hsa-miR-548as-5p, hsa-miR-6838-5p, hsa-miR-766-3p, hsa-miR-1295b-3p, hsa-miR-30c-5p, hsa-miR-6826-5p, hsa-miR-6779-5p,
hsa-miR-18a-3p, hsa-miR-150-3p, hsa-miR-548d-5p, hsa-miR-3616-3p, hsa-miR-1914-3p, hsa-miR-1288-5p, hsa-miR-24-3p, hsa-miR-5680, hsa-miR-6851-5p, hsa-miR-25-3p, hsa-miR-624-3p, hsa-miR-3622a-3p, hsa-miR-5699-3p, hsa-miR-548b-5p, hsa-miR-8055, hsa-miR-4327, hsa-miR-296-3p, hsa-miR-4758-5p, hsa-miR-3183, hsa-miR-8054, hsa-miR-153-5p, hsa-let-7i-5p, hsa-let-7b-5p, hsa-miR-4481
